Organism: Homo sapiens
Source: Enrichr library Rare Diseases AutoRIF ARCHS4 Predictions
Set type: genes associated with a disease
Resource: https://amp.pharm.mssm.edu/geneshot/

Genes (200):
RPS23 RCC1 PYCR2 RPL9P8 FBL GRK6 SNRPD3 RPL19 UBALD2 PPP6R1 SRM UBL5 UBE2I UQCRH RPL41 TRABD EIF3K SH3BP1 FAU TMA7 RPL17 PRPF19 RPL10A RPS12 PA2G4
RAC2 SNRPD2 RPL26 RPS3A RPLP1 UBA52 SNRPB RPL9 EIF3G RPS29 RPL18A SZRD1 CYBA PPAN RPS10 ZNF598 NHP2 RPS18 MRPL12 ECI1 AC012314.6 DUT ATP5MC2 SART1 RPL23
COX5A RHOG ELOB RPS27 RPL27 RPS3 RPL12 ARHGAP4 MRPL51 RPL37 MCM5 RPS27A TPT1 RPS20 RPL22 QARS GRK2 RPL36AL RPS16 NME2 DDX54 RPS15 APRT RPL13A RPL23AP42
SNRPA RPS25 RPL39 RPS6 RPS26 BTF3 RPS7 RPLP2 MZT2B RPL7A COX6B1 TIMM13 PTBP1 AC012314.2 SF1 AUP1 DCAF15 CHCHD2 TRMT112 AK2 AURKAIP1 AC012314.4 RPL6 HINT1 RPL15
COX7C EIF3D RPL36A RPL32 SF3B5 PHF19 RPS15A HNRNPD STAT5A NPM3 DAZAP1 TOMM6 U2AF2 NACA RPS8 RPL35 RPS17 ATP5MG COMMD6 RPL38 PRELID1 CARMIL2 RPL18 RPL4 ANP32B
PCBP1 RPS2P5 RPL21 SERF2 RPSA RPL11 RPS28 RPL34 RPL23A NOP53 RPL28 RPL7 TMC6 RPS19 AC012314.3 RPL3 COX4I1 RPS2 TMEM258 RPL29 TALDO1 EIF3H RPL8 RPS9 ATP5MF
RPL27A RPL30 RPL35A TUFM POLD1 OAZ1 EEF1A1 HDAC1 MRPL11 SMARCD2 COX8A RPS5 RFXANK NUP210 RPS4X MYO1G PFDN5 RPS14 RPL36 SLC25A6 TACC3 RPS11 ZNF787 UNC13D EEF1D
DDT RALY CTDNEP1 TOMM7 RPS13 MRPS34 EDF1 AC012314.1 RPS24 SF3A1 EEF1B2 RPL37A EEF1G RPL14 C1QBP CSK PTPN6 RPLP0 NOB1 CD37 IMPDH2 RPL31 AC012314.5 ARL6IP4 RPL10

Gene list: Pure red cell aplasia
